Organism: Homo sapiens
Source: Harmonizome dataset CCLE Cell Line Gene Mutation Profiles
Set type: cell line
Association: gene-cell line associations by mutation of gene in cell line
Measurement: gene mutation by hybrid capture sequencing

Genes (53):
- LATS1 (large tumor suppressor kinase 1)
- NCOA3 (nuclear receptor coactivator 3)
- VEGFC (vascular endothelial growth factor C)
- DGKB (diacylglycerol kinase beta)
- CHD9 (chromodomain helicase DNA binding protein 9)
- CSMD3 (CUB and Sushi multiple domains 3)
- CLTCL1 (clathrin heavy chain like 1)
- GRIA3 (glutamate ionotropic receptor AMPA type subunit 3)
- AKAP12 (A-kinase anchoring protein 12)
- KAT6B (lysine acetyltransferase 6B)
- TNRC6B (trinucleotide repeat containing adaptor 6B)
- STK31 (serine/threonine kinase 31)
- EEF2K (eukaryotic elongation factor 2 kinase)
- ADAM17 (ADAM metallopeptidase domain 17)
- MAP3K14 (mitogen-activated protein kinase kinase kinase 14)
- NOVA1 (NOVA alternative splicing regulator 1)
- CTBP2 (C-terminal binding protein 2)
- NPR1 (natriuretic peptide receptor 1)
- MYH11 (myosin heavy chain 11)
- SLC60A1 (solute carrier family 60 member 1)
- ADGRG4 (adhesion G protein-coupled receptor G4)
- RUNX1T1 (RUNX1 partner transcriptional co-repressor 1)
- MAP3K1 (mitogen-activated protein kinase kinase kinase 1)
- CNTN6 (contactin 6)
- TP53 (tumor protein p53)
- EPHA6 (EPH receptor A6)
- GNAQ (G protein subunit alpha q)
- KMT2C (lysine methyltransferase 2C)
- DIP2C (DIP2 acetate--CoA ligase C (putative))
- FOXP1 (forkhead box P1)
- ATP8B1 (ATPase phospholipid transporting 8B1)
- BIRC6 (baculoviral IAP repeat containing 6)
- ALPK2 (alpha kinase 2)
- TLK2 (tousled like kinase 2)
- FLI1 (Fli-1 proto-oncogene, ETS transcription factor)
- EPHA8 (EPH receptor A8)
- NR1H2 (nuclear receptor subfamily 1 group H member 2)
- PAX3 (paired box 3)
- PRDM16 (PR/SET domain 16)
- PRKDC (protein kinase, DNA-activated, catalytic subunit)
- TAOK3 (TAO kinase 3)
- WEE1 (WEE1 G2 checkpoint kinase)
- TYRO3 (TYRO3 protein tyrosine kinase)
- ITPR2 (inositol 1,4,5-trisphosphate receptor type 2)
- CEP43 (centrosomal protein 43)
- FMN2 (formin 2)
- MAML3 (mastermind like transcriptional coactivator 3)
- GUCY2C (guanylate cyclase 2C)
- MCM3AP (minichromosome maintenance complex component 3 associated protein)
- NCAM1 (neural cell adhesion molecule 1)
- PIK3R4 (phosphoinositide-3-kinase regulatory subunit 4)
- ADAM28 (ADAM metallopeptidase domain 28)
- ILK (integrin linked kinase)

Gene set: SCC25
Human squamous cell carcinoma cell line; established from the biopsy of a squamous cell carcinoma of the tongue of a 70-year-old man. (BRENDA Tissue and Enzyme Source Ontology, BTO_0003774)
